Compound: trazodone
Species: Homo sapiens
Database: DSigDB
Evidence: ChEMBL activity

Targets (3):
- KAT2A (lysine acetyltransferase 2A): Potency 11220.2 nM
- HSD17B10 (hydroxysteroid 17-beta dehydrogenase 10): Potency 15848.9 nM; Potency 31622.8 nM
- DRD1 (dopamine receptor D1): Potency 11220.2 nM
